Gene list: Trachea-cd8-positive, Alpha-Beta T Cell
Species: Homo sapiens
Database: Enrichr library Tabula Sapiens
Set type: marker genes of a cell type
Resource: https://tabula-sapiens-portal.ds.czbiohub.org/

Genes (100):
- ACTG1 (actin gamma 1)
- B2M (beta-2-microglobulin)
- BTG1 (BTG anti-proliferation factor 1)
- CCL4 (C-C motif chemokine ligand 4)
- CCL5 (C-C motif chemokine ligand 5)
- CXCR4 (C-X-C motif chemokine receptor 4)
- EEF1A1 (eukaryotic translation elongation factor 1 alpha 1)
- EIF1 (eukaryotic translation initiation factor 1)
- FAU (FAU ubiquitin like and ribosomal protein S30 fusion)
- FTH1 (ferritin heavy chain 1)
- GAPDH (glyceraldehyde-3-phosphate dehydrogenase)
- H3-3B (H3.3 histone B)
- HLA-A (major histocompatibility complex, class I, A)
- HLA-B (major histocompatibility complex, class I, B)
- HLA-C (major histocompatibility complex, class I, C)
- IL32 (interleukin 32)
- JUND (JunD proto-oncogene, AP-1 transcription factor subunit)
- MT-ATP6 (mitochondrially encoded ATP synthase 6)
- MT-CO1 (mitochondrially encoded cytochrome c oxidase I)
- MT-CO2 (mitochondrially encoded cytochrome c oxidase II)
- MT-CO3 (mitochondrially encoded cytochrome c oxidase III)
- MT-CYB (mitochondrially encoded cytochrome b)
- MT-ND3 (mitochondrially encoded NADH dehydrogenase 3)
- MT-ND4 (mitochondrially encoded NADH dehydrogenase 4)
- NACA (nascent polypeptide associated complex subunit alpha)
- PFN1 (profilin 1)
- PTMA (prothymosin alpha)
- RPL10A (ribosomal protein L10a)
- RPL11 (ribosomal protein L11)
- RPL12 (ribosomal protein L12)
- RPL13A (ribosomal protein L13a)
- RPL14 (ribosomal protein L14)
- RPL15 (ribosomal protein L15)
- RPL18 (ribosomal protein L18)
- RPL18A (ribosomal protein L18a)
- RPL19 (ribosomal protein L19)
- RPL21 (ribosomal protein L21)
- RPL23A (ribosomal protein L23a)
- RPL26 (ribosomal protein L26)
- RPL27 (ribosomal protein L27)
- RPL27A (ribosomal protein L27a)
- RPL28 (ribosomal protein L28)
- RPL29 (ribosomal protein L29)
- RPL3 (ribosomal protein L3)
- RPL30 (ribosomal protein L30)
- RPL32 (ribosomal protein L32)
- RPL34 (ribosomal protein L34)
- RPL35 (ribosomal protein L35)
- RPL35A (ribosomal protein L35a)
- RPL36 (ribosomal protein L36)
- RPL37 (ribosomal protein L37)
- RPL37A (ribosomal protein L37a)
- RPL38 (ribosomal protein L38)
- RPL39 (ribosomal protein L39)
- RPL41 (ribosomal protein L41)
- RPL5 (ribosomal protein L5)
- RPL6 (ribosomal protein L6)
- RPL7A (ribosomal protein L7a)
- RPL8 (ribosomal protein L8)
- RPL9 (ribosomal protein L9)
- RPLP0 (ribosomal protein lateral stalk subunit P0)
- RPLP1 (ribosomal protein lateral stalk subunit P1)
- RPLP2 (ribosomal protein lateral stalk subunit P2)
- RPS10 (ribosomal protein S10)
- RPS11 (ribosomal protein S11)
- RPS13 (ribosomal protein S13)
- RPS14 (ribosomal protein S14)
- RPS15 (ribosomal protein S15)
- RPS15A (ribosomal protein S15a)
- RPS16 (ribosomal protein S16)
- RPS18 (ribosomal protein S18)
- RPS19 (ribosomal protein S19)
- RPS2 (ribosomal protein S2)
- RPS20 (ribosomal protein S20)
- RPS21 (ribosomal protein S21)
- RPS23 (ribosomal protein S23)
- RPS24 (ribosomal protein S24)
- RPS25 (ribosomal protein S25)
- RPS27 (ribosomal protein S27)
- RPS27A (ribosomal protein S27a)
- RPS28 (ribosomal protein S28)
- RPS29 (ribosomal protein S29)
- RPS3 (ribosomal protein S3)
- RPS3A (ribosomal protein S3A)
- RPS4X (ribosomal protein S4 X-linked)
- RPS5 (ribosomal protein S5)
- RPS6 (ribosomal protein S6)
- RPS7 (ribosomal protein S7)
- RPS8 (ribosomal protein S8)
- RPS9 (ribosomal protein S9)
- RPSA (ribosomal protein SA)
- S100A4 (S100 calcium binding protein A4)
- SH3BGRL3 (SH3 domain binding glutamate rich protein like 3)
- SRGN (serglycin)
- TMSB10 (thymosin beta 10)
- TMSB4X (thymosin beta 4 X-linked)
- TPT1 (tumor protein, translationally-controlled 1)
- TSC22D3 (TSC22 domain family member 3)
- UBA52 (ubiquitin A-52 residue ribosomal protein fusion product 1)
- ZFP36L2 (ZFP36 like 2 zinc finger CCCH-type)
